GO term: negative regulation of lipase activity
Species: Bos taurus
Database: Gene Ontology annotations
Description: Any process that decreases the frequency, rate or extent of lipase activity, the hydrolysis of a lipid or phospholipid.
Identifier: GO:0060192
Parent terms: is a negative regulation of hydrolase activity
Aspect: biological process
Evidence codes: ISS sequence or structural similarity

Genes annotated directly (1):
- PLIN5 (perilipin 5): involved in, ISS
